Transcription factor: NR3C1 (nuclear receptor subfamily 3 group C member 1)
Species: Homo sapiens
Database: ChEA3 tissue library, skin
Content: genes co-expressed with the factor in samples of this tissue

Co-expressed genes (300):
MBNL1, ERBIN, NOTCH2, SENP6, EVI2A, LNPEP, SETD7, CCDC50, CLASP2, GNB4, ARHGEF12, MAP3K2, FRYL, SPPL2A, WDFY3, FBXL3, UBR3, DOCK10, OSBPL8, SASH1, AKAP11, MYO9A, BLTP1, GLS, TGFBR3,
PURB, OGFRL1, FRMD6, GNG12, STAG1, ZHX1, AHNAK, CNOT6L, PIK3CA, AKAP9, SETX, SOS2, HIPK3, ATP8B1, SP3, ARHGAP29, ANKRD12, PLEKHA2, MED13L, TAOK1, RALGAPA1, ABCA8, ZC3H12C, NR1D2, RELCH,
SYNE1, ABCA5, CD302, IL6ST, PCGF5, RBMS1, JAK1, LRRK2, TRPM7, SGK3, CRYBG3, CEP350, DLC1, CENPC, APPL1, AHR, ARHGAP5, ARHGAP10, PPP2R3A, CYLD, DYRK1A, EVI5, MED13, MAML2, MALT1,
MKLN1, CUL5, LPP, SMCHD1, LRRC58, SMAD5, UTRN, NRIP1, USP47, ATL3, WASHC4, UHMK1, ATG2B, PTPN14, RASA2, PRKAA1, HERC1, ATP11B, NFAT5, FER, SPAG9, TCF4, SH3GLB1, ABCA6, VCPIP1,
RAPH1, MAN1A2, MATN2, MAN1A1, XRN1, CYBRD1, ANKRD36, HOOK3, CDK17, ZNF654, ABCA9, TBCEL, CAST, HECTD1, UBE3A, DNAJB14, SNRPGP4, ZNF280D, CHIC1, MAP3K1, VPS13C, SLC35F5, ANKRD28, MORC3, TBC1D12,
SENP7, LRRFIP2, ABCA10, BCL2, CD200R1, MON2, SCAF11, ZC3H6, MYCBP2, ACAP2, DENND4C, ACOX1, SPG11, AP4E1, DDX6, SEMA3D, BRAF, BAZ2B, SECISBP2L, UBL3, CNST, AQP1, ANKRD13A, PIK3R1, MBNL2,
GFRA1, DENND1B, TRIP12, PALS1, PBRM1, USP12, RUFY3, WAPL, ZNF644, PPP1R12A, SEL1L, RP11-226E21.4, HIVEP2, OXR1, PYGO1, TMEM123, AKAP19, ZFP91, DPYD, MFSD1, EPS15, MDFIC, NF1, XIAP, ANKRD50,
ALG10B, TET2, EPG5, MEF2C, ANK2, STXBP5, PTAR1, DOP1A, ECM2, FGL2, EDEM3, SLC16A7, JAK2, IQGAP1, SELENOP, SUMF1, NCOR1, SMARCA2, POGLUT3, DKK2, ASAP1, SOCS5, TAPT1, PUM2, SBF2,
BMP2K, DMXL1, BACH1, SAMTOR, PICALM, EFR3A, MFAP3L, SLC35A3, NEK7, RGMB, TENT2, BRWD1, SMURF2, EXOC8, IRAK3, CCSER2, SLC25A46, ZNF780A, VGLL3, ZNF148, DOCK7, TRIM4, CREBRF, FAABTP, PIK3CB,
MARCHF1, ZBTB20, NIPBL, ASPH, RALGPS2, PCNX1, PJA2, CCDC80, SLK, FBN1, ACTR3, CFH, TMEM65, EPC2, ATP2B1, MAPK1, ZNF658, GCFC2, KIF13A, IPO8, SYNE3, ATP2B4, GALC, ATP8B4, FBXO28,
ARAP2, KIDINS220, KAT6A, LPAR6, FAM13B, SNRK, KCTD18, DENND6A, RNF19A, SLAIN2, LMBRD2, AFF4, RORA, ANGPTL1, RP11-632K20.7, ERAP2, ZC3H11A, PTGFR, ZBTB38, NOTCH2NLA, SCN7A, ELK4, EPC1, ADAMTS6, GBP2,
DNAJC13, SLF2, APPBP2, ZNF704, FEM1C, FHIP2A, PIK3C2G, DPP8, ELK3, ZEB2, FCHO2, VPS54, RIF1, PSD3, NCOA3, CHL1, CUL3, BMPR2, BDP1, LIN54, DSG1, PTPN21, FOXN2, PCF11, MGA
